Bartter disease type 4b
Caenorhabditis elegans, Alliance of Genome Resources disease annotations

A Bartter disease that has material basis in simultaneous mutation in both the CLCNKA and CLCNKB genes.

Identifier: DOID:0110146
Synonyms: BARTS4B; Bartter Syndrome, Infantile, with Sensorineural Deafness; Bartter Syndrome, Type 4B; Bartter syndrome, type 4b, digenic; BARTTER SYNDROME, TYPE 4B, NEONATAL, WITH SENSORINEURAL DEAFNESS; BARTTER SYNDROME, TYPE 4B, WITH SENSORINEURAL DEAFNESS
Parent terms: is a sensorineural hearing loss; is a Bartter disease
Evidence codes: IEA electronic annotation

Associated genes (1):
- clh-3 (Chloride channel protein;Chloride channel protein clh-3): implicated via orthology, IEA based on CLCNKA (Hsa), CLCNKB (Hsa)
